Organism: Mus musculus
Source: miEAA, miRTarBase mature

microRNAs (8):
- mmu-miR-129-5p
- mmu-miR-136-5p
- mmu-miR-297a-5p
- mmu-miR-297b-5p
- mmu-miR-297c-5p
- mmu-miR-592-5p
- mmu-miR-669n
- mmu-miR-758-3p

microRNA set: Nrxn1
